Curated Gene Ontology annotations of one organism
Evidence codes: EXP inferred from experiment; ISS sequence or structural similarity

L-tryptophan 2,3-dioxygenase activity (molecular function, GO:0004833)
- kynA (Tryptophan 2,3-dioxygenase): enables, ISS

NAD+-protein-arginine ADP-ribosyltransferase activity (molecular function, GO:0106274)
- tre1 (NAD(+)--protein-arginine ADP-ribosyltransferase Tre1): enables, EXP PMID:30343895

heme binding (molecular function, GO:0020037)
- kynA: enables, ISS

magnesium ion binding (molecular function, GO:0000287)
- cof (HMP-PP phosphatase): enables, ISS

phosphatase activity (molecular function, GO:0016791)
- cof: enables, ISS

protein homodimerization activity (molecular function, GO:0042803)
- hemF (Oxygen-dependent coproporphyrinogen-III oxidase): enables, ISS

ribonucleoside triphosphate phosphatase activity (molecular function, GO:0017111)
- Spro_0677 (Inosine/xanthosine triphosphatase): enables, ISS

Organism: Serratia proteamaculans 568
